GO term: acyltransferase activity, acyl groups converted into alkyl on transfer
Species: Drosophila melanogaster
Database: Gene Ontology annotations
Description: Catalysis of the transfer of an acyl group from one compound (donor) to another (acceptor), with the acyl group being converted into alkyl on transfer.
Identifier: GO:0046912
Synonyms: acyltransferase, acyl groups converted into alkyl on transfer; transferase activity, transferring acyl groups, acyl groups converted into alkyl on transfer
Parent terms: is a acyltransferase activity
Child terms with annotated genes: ATP citrate synthase activity (1); hydroxymethylglutaryl-CoA synthase activity (1); citrate synthase activity (2)
Aspect: molecular function
Evidence codes: IEA electronic annotation

Genes annotated directly (3):
- ATPCL (ATP citrate lyase): enables, IEA
- kdn (knockdown): enables, IEA
- CG14740 (uncharacterized protein): enables, IEA

Further genes annotated to more specific terms (1):
- Hmgs (HMG Coenzyme A synthase)
